# amylopectin biosynthetic process (GO:0010021)

Organism: Mus musculus
Source: miEAA, GO Annotations indirect mature

microRNAs (13):
mmu-miR-10a-5p mmu-miR-10b-5p mmu-miR-1195 mmu-miR-298-5p mmu-miR-29a-3p mmu-miR-3089-5p mmu-miR-327 mmu-miR-339-5p mmu-miR-665-3p mmu-miR-706 mmu-miR-709 mmu-miR-804 mmu-miR-876-5p
